microRNA set: GGAAGAG
Species: Homo sapiens
Database: miEAA, miRBase Seed family mature

microRNAs (1):
- hsa-miR-6077
